Nr2e1 (nuclear receptor subfamily 2, group E, member 1)
Mus musculus, RegNetwork

Targets (31):
- Nr1h4 (nuclear receptor subfamily 1, group H, member 4)
- Hdac3 (histone deacetylase 3)
- Esrrb (estrogen related receptor, beta)
- Nr1i3 (nuclear receptor subfamily 1, group I, member 3)
- Nr2c2ap (nuclear receptor 2C2-associated protein)
- Nr1d1 (nuclear receptor subfamily 1, group D, member 1)
- Thrb (thyroid hormone receptor beta)
- Rxrb (retinoid X receptor beta)
- Nr0b1 (nuclear receptor subfamily 0, group B, member 1)
- Nr0b2 (nuclear receptor subfamily 0, group B, member 2)
- Esrrg (estrogen-related receptor gamma)
- Nr2f6 (nuclear receptor subfamily 2, group F, member 6)
- Rxra (retinoid X receptor alpha)
- Rarg (retinoic acid receptor, gamma)
- Nr1d2 (nuclear receptor subfamily 1, group D, member 2)
- Rorc (RAR-related orphan receptor gamma)
- Nr5a1 (nuclear receptor subfamily 5, group A, member 1)
- Hnf4a (hepatic nuclear factor 4, alpha)
- Ppard (peroxisome proliferator activator receptor delta)
- Pparg (peroxisome proliferator activated receptor gamma)
- Vdr (vitamin D (1,25-dihydroxyvitamin D3) receptor)
- Nr1i2 (nuclear receptor subfamily 1, group I, member 2)
- Nrbf2 (nuclear receptor binding factor 2)
- Esr2 (estrogen receptor 2 (beta))
- Nr4a1 (nuclear receptor subfamily 4, group A, member 1)
- Nr4a2 (nuclear receptor subfamily 4, group A, member 2)
- Nr1h3 (nuclear receptor subfamily 1, group H, member 3)
- Nr5a2 (nuclear receptor subfamily 5, group A, member 2)
- Med1 (mediator complex subunit 1)
- Bcl11a (BCL11 transcription factor A)
- Pten (phosphatase and tensin homolog)
